pancreas_Fidler07_50genes_InVivo
Homo sapiens, GeneSigDB

Table 2.Up-regulated genes of cells in in vivo growth (top 50) 

Tissue: Pancreas
Study organism: Human
Platform: affy_U133Plus2
Source paper: PMID 17210693, Table21

Genes (38):
U66061.38, PRSS3, ENPP1, CTF1, NPAS2, CTRB2, SOX9, CELA2B, ARFGEF2, RHOB, RET, HBA1, COL3A1, LAMP5, NUDT3, LRRC28, APOE, AC139495.1, CAPRIN1, CELA3B, SRP54, CPSF6, KIAA1217, AC012158.1, CPB1,
COL1A1, COL1A2, GPIHBP1, H19, SEMA4C, INS, POSTN, AC024592.1, ARAP3, PARP6, HBE1, LGALS1, AE000660.13
